Organism: Homo sapiens
Source: Harmonizome dataset DGIdb Drug Targets 2026
Set type: drug
Association: protein-drug associations by data aggregation and curation
Measurement: association by data aggregation

Genes (16):
- LAMP1 (lysosome associated membrane protein 1)
- DUSP6 (dual specificity phosphatase 6)
- SYP (synaptophysin)
- VIM (vimentin)
- PTHLH (parathyroid hormone like hormone)
- ITGA5 (integrin subunit alpha 5)
- ITGAM (integrin subunit alpha M)
- WT1 (WT1 transcription factor)
- AQP1 (aquaporin 1 (Colton blood group))
- FCGR3B (Fc gamma receptor IIIb)
- MPO (myeloperoxidase)
- NOS2 (nitric oxide synthase 2)
- FCGR3A (Fc gamma receptor IIIa)
- RARA (retinoic acid receptor alpha)
- HRAS (HRas proto-oncogene, GTPase)
- ABCB1 (ATP binding cassette subfamily B member 1)

Gene list: DIMETHYL SULFOXIDE
A 2-carbon sulfoxide in which the sulfur atom has two methyl substituents. (Chemical Entities of Biological Interest Ontology, CHEBI_28262)
Link: https://dgidb.org/results?searchType=drug&searchTerms=DIMETHYL SULFOXIDE
